# ABC-type oligopeptide transporter activity

Organism: Xenopus tropicalis
Source: Gene Ontology annotations
Aspect: molecular function
Evidence codes: IBA biological aspect of ancestor; IEA electronic annotation

Catalysis of the reaction: ATP + H2O + oligopeptide(out) = ADP + phosphate + oligopeptide(in).

Genes annotated directly (1):
- abcb9 (ATP binding cassette subfamily B member 9): enables, IEA; IBA

Genes annotated directly: enables, IBA (12):
- LOC116406716 (transporter 2, ATP binding cassette subfamily B member)
- abcb8 (ATP binding cassette subfamily B member 8)
- abcb1 (ATP binding cassette subfamily B member 1)
- tap1 (transporter 1, ATP-binding cassette, sub-family B (MDR/TAP))
- abcb5 (ATP binding cassette subfamily B member 5)
- LOC100494740
- abcb11.2 (ATP binding cassette subfamily B member 11, gene 2)
- tap2 (transporter 2, ATP-binding cassette, sub-family B (MDR/TAP))
- LOC100485969 (ATP-binding cassette sub-family B member 5)
- LOC100494753
- LOC100489744
- abcb10 (ATP binding cassette subfamily B member 10)

Identifier: GO:0015421
Synonyms: ABC-type oligopeptide transporter; ATP-dependent oligopeptide transmembrane transporter activity
Parent terms: is a oligopeptide transmembrane transporter activity; is a ABC-type transporter activity
